Organism: Xenopus laevis
Source: Gene Ontology annotations
Aspect: molecular function
Evidence codes: IEA electronic annotation

Genes annotated directly: enables, IEA (6):
- pik3cb.S
- pik3cb.L
- pik3cg.S
- pik3c2a.S (phosphatidylinositol-4-phosphate 3-kinase catalytic subunit type 2 alpha S homeolog)
- pik3c2a.L (phosphatidylinositol-4-phosphate 3-kinase catalytic subunit type 2 alpha L homeolog)
- pik3ca.S

GO term: 1-phosphatidylinositol-4,5-bisphosphate 3-kinase activity
Catalysis of the reaction: a 1-phosphatidyl-1D-myo-inositol 4,5-bisphosphate + ATP = a 1-phosphatidyl-1D-myo-inositol 3,4,5-trisphosphate + ADP + H+.
Identifier: GO:0046934
Synonyms: phosphatidylinositol-4,5-bisphosphate 3-kinase activity
Parent terms: is a phosphatidylinositol kinase activity
